adenosine catabolic process
Schizosaccharomyces pombe, Gene Ontology annotations

The chemical reactions and pathways resulting in the breakdown of adenosine, adenine riboside, a ribonucleoside found widely distributed in cells of every type as the free nucleoside and in combination in nucleic acids and various nucleoside coenzymes.

Identifier: GO:0006154
Synonyms: adenosine breakdown; adenosine catabolism; adenosine degradation
Parent terms: is a adenosine metabolic process; is a purine ribonucleoside catabolic process
Aspect: biological process
Evidence codes: ISS sequence or structural similarity

Genes annotated directly (1):
- SPOM_SPAC1039.02 (phosphoprotein phosphatase): involved in, ISS
